# Spermidine and Spermine Biosynthesis

Organism: Mus musculus
Source: PathWhiz, Enrichment Map gene sets
Note: members projected from human orthologs

Genes (4):
- Mat2a (methionine adenosyltransferase 2A)
- Mat2b (methionine adenosyltransferase 2 non-catalytic beta subunit methionine)
- Odc1 (ornithine decarboxylase, structural 1)
- Srm (spermidine synthase)

Identifier: PW000037
